GO0045760 positive regulation of action potential
Mus musculus, miEAA, miRWalk GO mature

microRNAs (1):
- mmu-miR-9-5p
